# COGNITIVE DECLINE RATE IN LATE MILD COGNITIVE IMPAIRMENT

Organism: Homo sapiens
Source: Enrichr library GWAS Catalog 2025
Set type: genes mapped to variants associated with a trait
Resource: https://www.ebi.ac.uk/gwas

Genes (103):
ACTN1, ADAM29, ADCY2, ADGRL3, ADISSP, AIPL1, ASB3, ATP2B2, BMP7, BNIP3L, BTBD3, BTLA, CADPS, CD200, CDC25B, CDC45, CDH4, CFAP299, CLTCL1, CSRNP1, CX3CR1, DEPDC1, DLX4, EBF1, EIF4G3,
EIPR1, ENPEP, EPOP, FMO4, FOXK1, FRK, FRMD6, FSTL4, FTMT, GABRA1, GABRG2, GNAI1, GNAT3, GNG2, GPM6A, HIRA, HP1BP3, HS3ST3A1, HS3ST5, HTR1E, ID2, IFNGR1, KRT222, KRT24, KRT25,
KRT26, KRT28, LASP1, LRRC20, LRRC7, MAFB, MAGI3, MAP3K4, MED13L, METTL13, MYOC, MYT1L, NOVA1, NPFFR1, NR2F2, OLIG3, PAK5, PITX2, PLG, PNMA2, PPARGC1A, PRR16, PRRC2C, PSD3, RBFOX1,
RTN2, SDK1, SLC15A4, SLC6A15, SPEF1, SPRED2, SPTLC3, STXBP6, TBC1D8, TENM2, TFAP2C, TGFBR2, TLR4, TMCC3, TMEM132C, TMEM132D, TMEM38B, TMTC2, TRIM6, TRIM6-TRIM34, TSC22D2, TSNARE1, TTC21A, VAMP4, WSCD1,
XIRP1, YWHAZ, ZNF462
